Organism: Homo sapiens
Source: ChEA3 tissue library, hematopoietic
Content: genes co-expressed with the factor in samples of this tissue

Co-expressed genes (300):
TRIM42 PGAM1P3 RPS3AP44 WDR35 SOCS2 RP11-927P21.12 RPL31P53 OR2G6 RP11-479A21.1 RP11-403D15.1 LIPE CHIAP3 RP11-193I22.2 MIA-RAB4B GLYATL1P1 SH3GL1P2 NDUFS5P1 RPS27P27 RP11-1118M6.2 RP11-113C12.8 ZNF286B AF228730.13 DCT RP11-718B12.5 QRSL1P3
FER1L4 TCF23 PHLDB2 ATP5PDP4 KANK4 PHEX HTN1 RP5-882O7.1 CCDC144A RP11-374M1.7 SPRYD7 SLC35D4 RP11-526A4.1 ZNF587 DMRTC1 UCP1 CCDC102B SHLD2P3 SLC25A6P3 ADCY2 RP11-578F21.2 SSTR2 ZNF493 RP11-346J10.2 RP11-1084A12.1
BMPR1A RP13-395E19.4 PLA2G4C TAAR8 PPFIBP1 PTGR1 NVL FSTL4 RPL7L1P10 ELP1 PLEKHH2 TMEM256P1 RP11-288K12.1 CA5A PCDHA4 ZNF669 RP3-337H4.6 LINS1 AIFM1P1 RP5-961K14.2 AC016712.1 CEP83 DMRTC1B SLC30A2 DDX18P5
KCNJ5 AC004006.2 EYS AC008746.10 SHLD2P1 USP9Y CHP2 LBHD1 WTIP CIMAP3 YPEL5P2 MAS1 RP11-402G3.6 FAM238A CLN8 RPS12P27 GNGT1 MR1 SLC1A6 AC254560.1 ACTR3C EGLN1 CTC-451P13.1 RP11-341D18.2 PDXDC2P
KCNE4 GLB1L3 NOCT RP11-484L7.1 CFAP221 IQANK1 SLC33A1 KCTD6 RP11-428G5.7 RPS16P5 OTUD6A BCORP1 BMS1P1 MTND4P30 NPFFR1 GARIN5A RP4-612C19.2 HTRA4 KCNH6 DNAL1 TFAP4 TLCD2 ZNF382 LRCH3 ZFP42
NOTO CTC-543D15.1 RAB36 IYD RP11-58E21.1 CHST6 RPLP1P13 NIPA1 SULT2A1 ABCA5 THAP9 MOBP SPRED3 DCDC1 NECTIN4 RBM22P2 TRABD2A RP11-44F14.1 C1QTNF6 GSG1 CLDN4 HAMP ZNF213 MBD5 DENND2C
TCF24 FAM3A GRAMD4P3 ADH1B ACBD7 RP11-207F8.1 RP1-296G17.3 LCAT PCDHB1 SULT1A1 KNOP1P2 S100PBP ZFP14 PDZRN4 GHR SLC16A7 RP11-209D20.2 HELB MIR9-1HG P2RX5-TAX1BP3 NR1I3 PDE4C GTF2IRD2 ELMOD3 VSTM4
KIAA2012 CYSLTR1 SNTG1 GRM5 GPR83 RP11-749H20.3 ADH4 FGF13 ZNF530 DBR1 FTLP6 CCDC27 MPPED2 MOCS3 SLC29A4 TSLIG3C KCNK3 PPP1R14D FBXO27 DZIP1 MOGAT3 TRPV3 CA6 IL15 RP11-820K3.3
SANBR C2orf92 ACOXL SLC47A1 SV2C AC073065.3 FAM227B PRELID3A TFPI ABCC9 SAMD12 TEX9 DIRAS3 SLC14A2 CRPPA UBE3D KIR3DX1 ONECUT3 DPH6 DRAXIN PREX2 GIPR MS4A10 PPP5D1P DLG2
AC254788.1 GGT6 KB-67B5.12 ZNF594 TACC2 NIPAL1 RSKR RABL2B AL365202.1 CPA1 FBXO48 PROM2 AC005176.2 CCBE1 CRTAM TRIM52 USHBP1 MTPAP MGAT4C RP11-323C15.1 RP11-586D19.1 RP11-448N11.3 MPV17L RP11-339B9.1 USP32P2
PSMA6P3 SOD2 ZNF19 MTND4LP11 ADAM29 CREG2 ZNF843 RP11-3K24.1 KCTD19 RP11-142C4.5 AC063979.1 CHRNB4 ERBB2 NTRK3 RRP7BP PGBD5 RPL26P20 DISP2 C1orf210 SH2D3A ATP5PFP1 CYP17A1 C4orf36 RP11-226E21.4 ECEL1P2
CHST5 DENND2A MTATP6P21 SPIRE2 ZNF264 RP11-455G16.1 SMCO2 ZNF429 AC084121.14 RHOQP2 TPMT RP11-76N22.1 ASB18 C3orf70 LRTOMT TSPAN10 SLC28A2 SIGLEC30P MACROD2 RP11-382D8.5 OR5D15P AC012454.4 RP11-571F15.3 SLC16A10 RP1-223D17.1

Transcription factor: ZNF83 (zinc finger protein 83)
